cell cycle passage through START: arrested
Saccharomyces cerevisiae S288C, Saccharomyces Genome Database phenotype annotations

Passage of cells through cell cycle control point or checkpoint located late in the G1 phase of the mitotic cell cycle just prior to S phase entry; passage through START results in commits cells to progression through the entire cell cycle.

Genes whose perturbation gives this phenotype (11):
- CDC37 (Hsp90 co-chaperone CDC37): conditional, classical genetics, elevated temperature (37°C), arrest as conjugation-competent, unbudded cells with single, undivided nuclei and pear-shaped morpho PMID:7002718
- CDC123 (cell proliferation protein CDC123): conditional, classical genetics, elevated temperature (37°C), large-unbudded arrest; cells remain alpha factor responsive and mating competent indicative of a STA PMID:15319434
- CDC50 (aminophospholipid translocase regulatory protein CDC50): conditional, classical genetics, reduced temperature (14°C) | alpha-factor block release, mutant cells are unable to bud after release from an alpha factor block PMID:11180453
- CDC39 (CCR4-NOT core subunit CDC39): conditional, classical genetics, elevated temperature (37°C), arrest as conjugation-competent, unbudded cells with single, undivided nuclei and pear-shaped morpho PMID:7002718
- ALA1 (alanine--tRNA ligase): conditional, classical genetics, elevated temperature (37°C) | alpha-factor, mutant arrests at the alpha-factor sensitive step at the non-permissive temperature in order-of-func PMID:24185994
- CDC28 (cyclin-dependent serine/threonine-protein kinase CDC28): conditional, classical genetics, α-factor block release, synchronized (G1 phase) cells released into media containing 5000 nM of a PP1 derivative arrest with PMID:11014197; conditional, classical genetics, elevated temperature (35°C), arrest as conjugation-competent, unbudded cells with single, undivided nuclei and pear-shaped morpho PMID:7002718; conditional, classical genetics PMID:7045699
- CDC36 (CCR4-NOT core subunit CDC36): conditional, classical genetics, elevated temperature (35°C), arrest as conjugation-competent, unbudded cells with single, undivided nuclei and pear-shaped morpho PMID:7002718
- CDC60 (leucine--tRNA ligase CDC60): conditional, classical genetics, elevated temperature (37°C) | alpha-factor, mutant arrests at the alpha-factor sensitive step at the non-permissive temperature in order-of-func PMID:24185994
- PRT1 (translation initiation factor eIF3 core subunit b): conditional, classical genetics, elevated temperature (37°C) | alpha-factor, mutant arrests at the alpha-factor sensitive step at the non-permissive temperature in order-of-func PMID:24185994
- RPO21 (DNA-directed RNA polymerase II core subunit RPO21): conditional, classical genetics, elevated temperature (37°C) PMID:8246887
- CYR1 (adenylate cyclase): conditional, homozygous diploid, elevated temperature (35°C), cell volume and protein content per cell unchanged during incubation PMID:6305691
